Set: mmu-miR-5128
Species: Mus musculus
Database: Enrichr library TargetScan microRNA 2017
Set type: predicted targets of a microRNA
Resource: http://www.targetscan.org/

Genes (1108):
A1cf, Aak1, Aass, Loricrin, Abca13, Abcc1, Dcc, Abcc9, Abcd1, Abcg2, Abcg8, Abhd17b, Abhd5, Abtb3, Acbd5, Ace, Ackr4, Acvr1c, Adam10, Adam29, Adamtsl1, Adarb2, Adcy3, Adcyap1, Adcyap1r1, Adgrf2,
Adk, Aebp1, Afap1, Aff2, Aff4, Ager, Aggf1, Agpat3, Alpk3, Alpl, Amfr, Ammecr1l, Amotl1, Ampd3, Angptl1, Ankfy1, Ankrd22, Ankrd28, Ankrd33b, Anp32e, Antxr1, Anxa4, Ap1s2, Aplp2, Apool,
App, Aqp4, Arf3, Arf4, Arg1, Arhgap18, Arhgap23, Arhgap29, Arhgdig, Arhgef17, Arhgef9, Arl5a, Arl6ip6, Arpp19, Arsk, Asap2, Asap3, Asb11, Asb9, Astn1, Atad2b, Atf7, Atp6v1a, Atp8b2, Atp8b4,
Atrnl1, Atxn1, Atxn10, Atxn7l3, Awat2, Axin2, B3gnt5, B4galnt1, Bag4, Bag5, Bcap29, Bcap31, Bcas1, Bcl11b, Bcl2, Bcl2l14, Bcorl1, Bdnf, Bdp1, Bean1, Bend2, Best1, Bex4, Bhlhe41, Bloc1s6,
Bmp2, Bmp7, Bmpr2, Bnc2, Bnip3l, Bpnt2, Brwd1, Brwd3, Btbd7, Btg1, C11ORF45, C12ORF74, C18ORF25, C18ORF63, C1galt1, C1ORF198, C1ORF21, C21ORF91, C3ORF58, C5ORF15, C6ORF10, C7, C7ORF25, C7ORF71, C8ORF44,
C9ORF129, C9ORF152, C9orf72, Ca5b, Cacna1e, Cacnb4, Cacng7, Cadm1, Cadm2, Calcrl, Calm2, Caln1, Camk2n2, Camkk1, Camta1, Capn5, Casp14, Casp2, Cavin1, Cbfa2t2, Cbl, Cbx1, Cbx2, Cbx4, Cbx7,
Ccdc14, Ccdc148, Ccdc51, Ccl8, Ccnd1, Cd109, Cd19, Cd1d1, Cd200r1, Cd38, Cd84, Cd96, Cdc50b, Cdh20, Cdh22, Cdhr1, Cdip1, Cdk16, Cdk3, Cdk5r1, Cdkn1b, Cdon, Cenpp, Cep120, Cep128,
Cep41, Cep63, Cep68, Cep78, Cep85, Cerk, Cfap161, Cfl2, Cggbp1, Chd5, Chd8, Chd9, Chdh, Chic1, Chml, Chn2, Chrdl1, Chrna4, Chrna5, Chst11, Ciao1, Ciart, Cisd2, Cldn16, Cldn19,
Clec12b, Clic5, Clip3, Clmn, Cmtr2, Cngb3, Cnot2, Cnr1, Col10a1, Col12a1, Col6a5, Corin, Coro2a, Cpsf7, Crebrf, Crebzf, Creg2, Crhr2, Crk, Crnn, Csnk1g3, Ctdsp1, Ctdspl, Ctif, Ctla4,
Ctnnd2, Ctsb, Cul3, Cux1, Cx3cl1, Cxcl12, Cxcr3, CXORF36, Cybrd1, Cyp1b1, Cyp24a1, Cyp39a1, CYP3A4, CYP3A7, Cyp4v3, Cysltr2, D130043K22Rik, Dbn1, Dcaf1, Dcaf12l2, DCAF16, Dcp1a, Dctn5, Dcun1d5, Dcx,
Ddb2, Dele1, Dennd2b, Dennd5b, Derl2, Dhdds, Diaph3, Dip2c, Dis3, Disc1, Dkk1, Dleu7, Dlx1, Dnah14, Dnaja4, Dnajc16, Dnajc5g, Dnajc8, Dnal1, Dpf3, Dram1, Dsc2, Dsg2, Dtx4, Dusp18,
Rho, Ebf2, Edem1, Edem3, Efcab3, Efna5, Efnb3, Egfr, Eif3c, EIF3CL, Eif4a2, Eif4e, Eif5, Elavl1, Elfn2, Ell, Elmo1, Emilin3, Eml3, Emp1, Emp2, Endou, Enkur, Enpp1, Eny2,
Epb41, Epb41l2, Epha4, Epm2aip1, Epn1, Eps8l2, Erbb3, Erbb4, Ergic1, Erich3, Ern2, Ero1b, Erp44, Errfi1, Espn, Esyt3, Extl2, Eya4, F2r, F9, Fam107a, Fam135a, Fam135b, Fam13a, Fam169a,
Fam171b, Fam181b, Fam199x, Fam20c, Fam217b, Fam91a1, Fancf, Farp1, Faxc, Fbxl2, Fbxl3, Fbxo28, Fbxo3, Fbxo33, Fbxo4, Fbxw11, Fcrl1, Fgd4, Fgf11, Fgf13, Fgf2, Fgf4, Fgf5, Fhl3, Fjx1,
Flacc1, Flcn, Fmo2, Fos, Foxa1, Foxo3, Foxo4, FPGT-TNNI3K, Frem1, Frmd4a, Frmpd4, Ftsj1, FUT10, Fut4, Fxn, Fzd5, G3bp2, Gabra4, Gabrb2, Gad2, Galk2, Gap43, Gas7, Gata5, Gata6,
Gatad2b, Gatc, Gdap2, Gdi1, Gdnf, Gdpd1, Ggact, Gjb1, Gjb2, Gli3, Glo1, Gltp, Glyatl3, Gmnc, Gna13, Gnao1, Gng2, Gpc2, Gpc4, Gpd2, Gpr12, Gpr153, Gpr82, Gpr85, Gpr88,
Gramd2b, Grb7, Grem1, Grhl2, Grid1, Grin2b, Grin3a, Gsk3b, Gspt1, Gucy1b1, H2bc21, Hapln1, Hcn1, Hdac1, Hdac11, Hdac5, Hepacam, Hipk2, HLA-DOA, Hlcs, Hnrnpdl, Hnrnpk, Homer1, Cpd, Hook3,
Hoxb7, Hras, Hs3st5, Hs6st3, Hspb7, Hspd1, Htr2c, Hycc2, Ifit2, Ifng, Igf1, Igf1r, Igf2, Igf2bp1, Igsf3, Ikzf4, Il1rap, Il7r, Impact, Insl3, Ip6k3, Ipo11, Irf5, Irs1, ISY1-RAB43,
Itga4, Itgb1, Itgb8, Itih5, Itpripl2, Itsn1, Jmy, Kat6a, Kcna6, Kcnc2, Elk1, Kcnip4, Kcnj13, Kcnj5, Kcnk5, Kcnma1, Kcnn2, Kcnq3, Kcnq5, Kcnv1, Kctd12, Kctd9, Kdm3b, Kdm6a, Kdsr,
KIAA0754, KIAA1147, Kif11, Kif1a, Kif3c, Kitl, Klf11, Klf5, Klf6, Klhl14, Klhl24, Klhl5, Klhl7, Klk10, Kmt2a, Kmt2d, Kmt5a, Kpna1, Kpna6, Krt8, Krtap24-1, Krtap9-3, KRTAP9-8, Ksr2, Lama2,
Lancl2, Lcor, Dld, Lefty1, Lgr4, Lhx6, Lin28b, Lin7c, Lmx1a, Lnpep, Lpp, Lrat, Lratd2, Lrba, Lrch4, Lrrc55, Lrrc58, Lrrn2, Lrrtm2, Luc7l3, Lurap1l, Luzp2, Ly75, Lynx1, Lyst,
Maf, Magea5, Man1a, Manf, Mansc1, Map1b, Map3k12, Map3k13, Map4k4, Marchf1, Marchf9, Marveld1, Masp1, Mbd2, Mccc2, Mcm9, Mcph1, Mecp2, Meioc, Mettl9, Mex3a, Mfap3l, Mfsd6, Mga, Micu3,
Midn, Mims2, Mkx, Mlf2, Mllt11, Mmp27, Mob2, Mob3b, Mpl, Mpped2, Mpzl1, Mroh1, Mrpl22, Ms4a3, Ms4a4a, Msi2, Msra, Mtf1, Mtfp1, Mthfr, Mtmr9, Mtrex, Mtx2, Mycl, Myo1c,
Myo1h, Myo5b, Mysm1, N4bp2l1, Nap1l1, Napsa, Nav3, Ncam1, Ncor2, Ndst3, Neb, Necab1, Nek3, Net1, Neu1, Neurl1b, Neurod1, Neurod4, Nfam1, Nfatc2ip, Nfia, Nfib, Nhs, Niban1, Nicn1,
Nipa1, Nipal4, Nmur1, Arc, Nol6, Nova1, Npdc1, Nptx1, Npy2r, Nr2c2, Nr4a3, Nrarp, Nrg1, Nrg3, Nrk, Nsd2, Ntrk2, Ntrk3, Ntsr1, Nudcd3, Nudt12, Nudt4, Nudt9, Oaf, Ocln,
Onecut2, Opcml, Ophn1, Opn3, Or51d1, Ormdl1, Osbp2, Osgin2, Otud6b, Otulin, P2ry10, Pabir1, Pafah1b2, Paip2b, Pakap, Pappa, Pappa2, Paqr4, Paqr5, Pard3b, Parm1, Parp6, Pate2, Pax5, Pbx3,
Pcbd1, Pcdh11x, PCDH11Y, Pcdh15, Pcdha9, Pcdhb4, Pcgf3, Pcgf5, Pde11a, Pdgfc, Pdgfd, Pdgfra, Pdlim5, Pdp1, Pdxp, Pex13, Pex19, Pgap1, Phc3, Phf14, Phf19, Phf20l1, Phtf2, Phyhip, Pigm,
Pign, Pim2, Pisd, Pitpnm2, Pklr, PLAC4, Plac8, Plag1, Plau, Plcb4, Plekha3, Plekhb1, Plekhg4, Plp1, Plscr3, Pmepa1, Pnma1, Podxl, Polh, Polr2f, Pou2f3, Ppm1a, Ppm1e, Ppm1h, Ppp1r13b,
Ppp1r42, Ppp2r1b, Ppp2r2b, Prdm16, Prepl, Prkab2, Proser2, Prr11, Prr18, PRR23C, Prr27, Prrx1, Prune2, Ptar1, Ptcd2, Ptchd1, Ptgfrn, Ptgs1, Ptgs2, Pthlh, Ptk7, Ptpmt1, Ptpn22, Ptpn3, Lars1,
Ptprt, Purb, Pygo2, Qki, R3hdm2, Rab11fip5, Rab22a, Rab27a, Rab27b, Rab3b, Rab40b, Rab43, Rab7, Rab9b, Rabl3, Rad51b, Rala, Ranbp10, Rap1b, Rapgef1, Rapgef2, Rapgef6, Raph1, Rasa1, Rasd2,
Rasgef1a, Rbak, Rbm12, Rbm14, Rbm15b, Rbm25, Rbm47, Rbm4b, Rcbtb1, Rd3, Rdh5, Reep1, Reep3, Rell2, Rffl, Rftn2, Rgs4, Rhbdd1, Rhobtb3, Ribc1, Rimkla, Rims1, Rims2, Rims3, Rims4,
Rnd2, Rnf11, Rnf141, Rnf185, Rnf38, Rora, Rpp14, Rps6ka3, Rrp1b, Rsad2, Rspo1, Rspo2, Rsrc1, Rtkn2, Rtl9, Rtn4rl1, Rubcn, Runx2, S1pr2, S1pr3, SAA2-SAA4, Saa4, Sack1h, Samd12, Samd14,
Samd5, Sap30bp, Sbk3, Cd36, Scg2, Scml2, Scn1a, Sdc2, Sdcbp, Sec14l2, Sec24a, Sec62, Sema4d, Sema4g, Sema5a, Senp3, Senp7, Septin3, Serinc1, Serinc5, Serpinb5, Serpine1, Sertad2, Sertm1, Sestd1,
Setbp1, SETD9, Sfmbt2, Sh3bp2, Sh3pxd2a, Sh3pxd2b, Shank3, Shb, Shc3, Shc4, Shisa4, Shisa9, Shox2, Sil1, Sir2l1, Slamf6, Slc11a1, Slc12a3, Slc12a5, Slc16a10, Slc17a6, Slc19a2, Slc19a3, Slc22a7, Slc24a3,
Slc25a36, Slc25a4, Slc25a44, Slc26a9, Slc29a2, Slc2a13, Slc30a8, Slc30a9, Slc31a1, Slc35e3, Slc35f1, Slc35f2, Slc35f3, Slc36a4, Slc39a8, Slc45a3, Slc47a1, Slc4a7, Slc5a12, Slc5a3, Slc6a2, Slc6a5, Slc7a11, Slc7a2, Slc7a6,
Slc9a6, Slco2b1, Slfnl1, Slitrk1, Sltm, Smarcc2, Smc2, Smc3, Smoc1, Snip1, Snrnp48, Sntb2, Snx24, Snx29, Socs6, Sorbs2, Sowaha, Sox1, Sox30, Sox4, Sox6, Sp1, Sp3, Sp4, Spcs2,
Spry3, Spry4, Sptlc2, Srek1ip1, Srl, Ssbp3, Ssx2ip, St13, St3gal1, St3gal4, St6galnac3, St8sia3, Stac2, Stard3, Stc1, Steap2, Sting1, Stmn1, Strbp, Stum, Stx11, Stx1b, Stx3, Stx5a, Stxbp5l,
Svil, Syde1, Syn1, Syncrip, Sypl2, Sys1, Syt1, Syt14, Syt4, Szt2, Tacc1, Tafa5, TAZ, Tbc1d24, Tbc1d30, Tbc1d5, Tbc1d8b, Tbcel, Tbl1xr1, Tcaim, Tcea3, Tcf4, Tead1, Tenm1, Tenm4,
Tent2, Tent4a, Tent5a, Tet1, Tgfb2, Thrap3, Thsd7a, Timcc, Timm10b, Timm17a, Timm8a1, Timm8b, Tiparp, Tlcd4, Tll2, Tm2d2, Tmcc1, Tmed5, Tmem144, Tmem168, Tmem179, Tmem222, Tmem236, TMEM257, Tmem47,
Tmem8b, Tmod2, Tmtc3, Tmx2, Tnf, Tnfaip1, Tnk1, Tnks, Tnni3k, Tnpo1, Tox3, Lcp1, Tox4, TP63, Tpd52, Tpm3, Tpp2, Tppp, Tprg1, Tra2b, TRABD2A, Traf6, Trak2, Trim35, Trim37, Trim38,
Trim41, Trim58, Trim67, Trim7, Trmt9b, Trp53inp2, Trp73, Trps1, Tshz2, Tslp, Ttbk2, Ttc19, Ttc23, TTC30A, Ttc33, Tubb4a, Tufm, Txlnb, Ubb, Ube2f, Ube2g1, Ube2q1, Ube2w, Ube3d, Ubfd1,
Ubxn7, Uchl5, Uck1, UGT2B4, Ugt2b5, Uhrf2, Ulk2, Unc13a, Unc5c, Unc80, Upb1, Usp13, Usp2, Usp29, Usp31, Usp32, Usp45, USP6, UTP14C, Uty, Vamp2, Vangl1, Vapa, Vgll3, Vipr2,
Was, Wbp2nl, Wdfy3, Wipf1, Wipi2, Wnk3, Wnt1, Wnt2, Wscd1, Wwtr1, Xiap, Xk, Xkr4, Xkr6, Xpo7, Yeats2, Yipf5, Ythdc2, Ythdf3, Ywhaz, Zbtb33, Zbtb43, Zbtb44, Zbtb46, Zbtb7b,
Zc3h12b, Zc3h12d, Zc3h7b, Zdhhc17, Zdhhc9, Zeb2, Zfand5, Zfhx3, Zfhx4, Zfp202, Zfp287, Zfp319, Zfp322a, Zfp36l1, Zfp410, Zfp445, Zfp516, Zfp526, Zfp592, Zfp618, Zfp652, Zfp654, Zfp786, Zic1, Zmat3,
Zmynd11, ZNF449, ZNF831, Znfx1, Znhit6, Zpld1
